# Coloboma of eye lens ORPHA:98943

Organism: Homo sapiens
Source: Enrichr library Orphanet Augmented 2021
Set type: genes associated with a disease
Resource: http://www.orphadata.org/

Genes (104):
- AADAT (aminoadipate aminotransferase)
- ABCB6 (ATP binding cassette subfamily B member 6 (LAN blood group))
- ACACA (acetyl-CoA carboxylase alpha)
- AGAP1 (ArfGAP with GTPase domain, ankyrin repeat and PH domain 1)
- AIF1L (allograft inflammatory factor 1 like)
- APLP1 (amyloid beta precursor like protein 1)
- ARHGAP39 (Rho GTPase activating protein 39)
- ARHGEF25 (Rho guanine nucleotide exchange factor 25)
- ASPNAT (aspartate N-acetyltransferase)
- B4GALNT4 (beta-1,4-N-acetyl-galactosaminyltransferase 4)
- B4GAT1 (beta-1,4-glucuronyltransferase 1)
- BCAR1 (BCAR1 scaffold protein, Cas family member)
- BSN (bassoon presynaptic cytomatrix protein)
- C2orf72 (chromosome 2 open reading frame 72)
- CAMKV (CaM kinase like vesicle associated)
- CASKIN1 (CASK interacting protein 1)
- CASKIN2 (CASK interacting protein 2)
- CDC42BPA (CDC42 binding protein kinase alpha)
- CELSR2 (cadherin EGF LAG seven-pass G-type receptor 2)
- CERS1 (ceramide synthase 1)
- CKB (creatine kinase B)
- COL4A5 (collagen type IV alpha 5 chain)
- CPE (carboxypeptidase E)
- CRMP1 (collapsin response mediator protein 1)
- CSPG5 (chondroitin sulfate proteoglycan 5)
- DDR1 (discoidin domain receptor tyrosine kinase 1)
- EFNB3 (ephrin B3)
- ELOVL2 (ELOVL fatty acid elongase 2)
- EPB41L1 (erythrocyte membrane protein band 4.1 like 1)
- FAM171A2 (family with sequence similarity 171 member A2)
- FGFR3 (fibroblast growth factor receptor 3)
- FNBP1L (formin binding protein 1 like)
- FZD5 (frizzled class receptor 5)
- GOLGA2P7 (GOLGA2 pseudogene 7)
- GPRASP2 (G protein-coupled receptor associated sorting protein 2)
- GPRC5B (G protein-coupled receptor class C group 5 member B)
- GYG2 (glycogenin 2)
- HACD3 (3-hydroxyacyl-CoA dehydratase 3)
- IGSF3 (immunoglobulin superfamily member 3)
- KCTD3 (potassium channel tetramerization domain containing 3)
- KIF1A (kinesin family member 1A)
- KLHL23 (kelch like family member 23)
- LAPTM4B (lysosomal protein transmembrane 4 beta)
- LGR4 (leucine rich repeat containing G protein-coupled receptor 4)
- LINGO1 (leucine rich repeat and Ig domain containing 1)
- LRP4 (LDL receptor related protein 4)
- LRP6 (LDL receptor related protein 6)
- MAGI1 (membrane associated guanylate kinase, WW and PDZ domain containing 1)
- MAP1B (microtubule associated protein 1B)
- MAPK4 (mitogen-activated protein kinase 4)
- MAPK8IP1 (mitogen-activated protein kinase 8 interacting protein 1)
- MEX3A (mex-3 RNA binding family member A)
- MID1 (midline 1)
- MMP15 (matrix metallopeptidase 15)
- MPDZ (multiple PDZ domain crumbs cell polarity complex component)
- MPP2 (MAGUK p55 scaffold protein 2)
- MSI1 (musashi RNA binding protein 1)
- MTSS2 (MTSS I-BAR domain containing 2)
- MYH10 (myosin heavy chain 10)
- NCKAP1 (NCK associated protein 1)
- NDRG4 (NDRG family member 4)
- NKAIN1 (sodium/potassium transporting ATPase interacting 1)
- NLGN2 (neuroligin 2)
- NRSN2 (neurensin 2)
- OBSL1 (obscurin like cytoskeletal adaptor 1)
- OGDHL (oxoglutarate dehydrogenase L)
- ONECUT2 (one cut homeobox 2)
- PAX6 (paired box 6)
- PCGF2 (polycomb group ring finger 2)
- PEG10 (paternally expressed 10)
- PFN2 (profilin 2)
- PHF21B (PHD finger protein 21B)
- PLXNB1 (plexin B1)
- PPM1E (protein phosphatase, Mg2+/Mn2+ dependent 1E)
- PRKAA2 (protein kinase AMP-activated catalytic subunit alpha 2)
- PRR36 (proline rich 36)
- PRTG (protogenin)
- PTPRF (protein tyrosine phosphatase receptor type F)
- PTPRU (protein tyrosine phosphatase receptor type U)
- RAC3 (Rac family small GTPase 3)
- RBFOX2 (RNA binding fox-1 homolog 2)
- RCOR2 (REST corepressor 2)
- RIMS4 (regulating synaptic membrane exocytosis 4)
- RND2 (Rho family GTPase 2)
- SALL2 (spalt like transcription factor 2)
- SCAND3 (SCAN domain containing 3)
- SCD (stearoyl-CoA desaturase)
- SEZ6L2 (seizure related 6 homolog like 2)
- SLC16A9 (solute carrier family 16 member 9)
- SMARCA1 (SNF2 related chromatin remodeling ATPase 1)
- SMIM10L2B (small integral membrane protein 10 like 2B)
- SMO (smoothened, frizzled class receptor)
- SPTBN2 (spectrin beta, non-erythrocytic 2)
- TCAF1 (TRPM8 channel associated factor 1)
- TEAD1 (TEA domain transcription factor 1)
- TMEM198 (transmembrane protein 198)
- TMEM59L (transmembrane protein 59 like)
- TOM1L1 (target of myb1 like 1 membrane trafficking protein)
- TUBB2B (tubulin beta 2B class IIb)
- UNC13B (unc-13 homolog B)
- VANGL2 (VANGL planar cell polarity protein 2)
- WASF1 (WASP family member 1)
- ZIC2 (Zic family zinc finger 2)
- ZNRF3 (zinc and ring finger 3)
